GO term: laminin receptor activity
Species: Drosophila melanogaster
Database: Gene Ontology annotations
Description: Combining with a laminin, a glycoprotein that constitutes the majority of proteins in the basement membrane, to initiate a change in cell activity.
Identifier: GO:0005055
Parent terms: is a cell adhesion mediator activity
Aspect: molecular function
Evidence codes: IBA biological aspect of ancestor; IDA direct assay

Genes annotated directly (1):
- Dg (Dystroglycan): enables, IDA (has input FB:FBgn0289933; part of brain morphogenesis) PMID:25232965; IBA
